Compound: NSC-106970
Species: Homo sapiens
Database: Probes & Drugs

Targets (15):
- TUBB4B (tubulin beta 4B class IVb): biochemical pActivity 5.52
- TUBB (tubulin beta class I): biochemical pActivity 5.52
- TUBB4A (tubulin beta 4A class IVa): biochemical pActivity 5.52
- TUBB6 (tubulin beta 6 class V): biochemical pActivity 5.52
- TUBA1C (tubulin alpha 1c): biochemical pActivity 5.52
- TUBA1B (tubulin alpha 1b): biochemical pActivity 5.52
- TUBB1 (tubulin beta 1 class VI): biochemical pActivity 5.52
- TUBA3E (tubulin alpha 3e): biochemical pActivity 5.52
- TUBA3C (tubulin alpha 3c): biochemical pActivity 5.52
- TUBB8 (tubulin beta 8 class VIII): biochemical pActivity 5.52
- TUBA4A (tubulin alpha 4a): biochemical pActivity 5.52
- TUBB3 (tubulin beta 3 class III): biochemical pActivity 5.52
- TUBB2A (tubulin beta 2A class IIa): biochemical pActivity 5.52
- TUBA1A (tubulin alpha 1a): biochemical pActivity 5.52
- TUBB2B (tubulin beta 2B class IIb): biochemical pActivity 5.52
